Subasumstat
Homo sapiens, Probes & Drugs

Targets (6):
- CA1 (carbonic anhydrase 1): biochemical pActivity 7.05
- UBA3 (ubiquitin like modifier activating enzyme 3): biochemical pActivity 6.02
- CA2 (carbonic anhydrase 2): biochemical pActivity 7.7
- SAE1 (SUMO1 activating enzyme subunit 1): inhibitor; biochemical pActivity 7.26
- UBA2 (ubiquitin like modifier activating enzyme 2): inhibitor
- NAE1 (NEDD8 activating enzyme E1 subunit 1): biochemical pActivity 6.02
